Regulator: Trp53 (transformation related protein 53)
Organism: Mus musculus
Source: RegNetwork

Targets (1049):
1700013G24Rik, 1700016L04Rik, 1700045H11Rik, 1700102P08Rik, 2010310C07Rik, 2010320M18Rik, 2300009N04Rik, 2810025M15Rik, 2900092D14Rik, 3100003L05Rik, 3110040N11Rik, 4833428L15Rik, 4930429B21Rik, 4930483O08Rik, 4930509E16Rik, 4930548J01Rik, 4933427E11Rik, 5330411J11Rik, 5930403L14Rik, 9030404E10Rik, 9530082P21Rik, A530013C23Rik, Aamp, Aar2, Abcb1a,
Abcb1b, Acat2, Acss2os, Acta1, Actl6b, Actl7b, Adcy2, Adgrb1, Adgre5, Adprs, AF366264, Ahnak, Aida, Akt1, Akt1s1, Alms1, Amer1, Amigo1, Anapc11, Anapc2, Angpt2, Ap1b1, Ap1g2, Apaf1, Apbb1,
Apc, Apom, Aqp3, Arfgap2, Arhgap10, Arhgap33os, Arhgef4, Arid1a, Arl6ip4, Arl8a, Art1, Artn, Asic4, Asphd2, Atf3, Atm, Atp2a3, Atp2b3, Atr, Aurka, Axin1, B3galt2, Baiap2l2, Bak1, Banp,
Bard1, Bax, Baz1b, Bbc3, BC018507, BC024479, BC053749, Bcl2, Bcl2l1, Bcl6, Bcl7c, Bdkrb2, Bfsp2, Birc5, Bmpr2, Bmx, Bnc1, Brca2, Brd7, Brix1, Bsph1, Btg2, Bud31, C130036L24Rik, C1qc,
Ca12, Cables1, Cables2, Cacnb1, Cacng6, Camk1, Caskin1, Casp3, Casp8, Cat, Cav1, Cbx8, Ccdc141, Ccdc150, Ccdc182, Ccdc81, Ccna2, Ccnb1, Ccnd1, Ccng1, Ccng2, Cd2bp2, Cd44, Cd82, Cdc25c,
Cdc42, Cdh3, Cdk19, Cdk2, Cdkn1a, Cdkn1b, Cdkn2a, Cebpb, Cebpe, Cfb, Chaf1a, Chchd4, Chchd5, Chchd7, Chek1, Chek2, Chrnb1, Chsy1, Cic, Ciita, Cited4, Cldn6, Cnot11, Cntn4, Cop1,
Cplx3, Crebbp, Crtac1, Csn3, Csnk2a2, Csta1, Ctnnbip1, Ctrc, Cul9, Cuta, Cxxc5, Cyb561d2, Cyb5d1, Cyp1b1, Cyp26b1, Cyp8b1, D130020L05Rik, Dab1, Dact3, Daglb, Daxx, Dclre1b, Ddb1, Ddb2, Ddit4,
Dedd, Dlg2, Dmap1, Dmpk, Dmxl2, Dnajb3, Dnajb5, Dnajc30, Dnmt1, Dock3, Dpf2, Drd4, Drd5, Dusp1, Dxo, Dyrk2, E130317F20Rik, E2f1, Eci1, Eda2r, Edc4, Eef1a1, Eef1a2, Efnb2, Egfr,
Egr1, Egr2, Ehbp1l1, Ehmt2, Ei24, Eif2ak2, Elavl1, Elavl3, Elf5, Ep300, Epc2, Epha2, Epm2aip1, Eps8, Erbb2, Ercc2, Ergic1, Eri3, Esrra, Etnk2, Ets2, Etv4, Etv5, Exosc6, Extl2,
Fam13c, Fam216a, Fam43b, Fam89b, Fas, Fbxl15, Fbxl7, Fdxr, Ffar1, Fgf11, Fgf21, Fgf22, Fgfr3, Fkbp3, Fkbp4, Foxi1, Foxl2os, Foxp3, Foxred1, Fus, Fxyd7, Fzd10, Fzd10os, Gab2, Gadd45a,
Gadd45b, Gadd45g, Gal3st3, Galnt4, Gdf15, Gemin4, Gen1, Gfi1, Git1, Gja3, Gja5, Gjd2, Glipr1, Glra4, Glrx5, Gm10494, Gm10532, Gm10684, Gm16861, Gm20063, Gmfg, Golga4, Gpcpd1, Gpm6a, Gpn2,
Gpr39, Gprc5c, Gpx3, Grcc10, Grid1, Grin2b, Grin3b, Grsf1, Gsk3b, Gsn, Gtpbp3, Gtse1, H19, H3c10, H3c11, H3c7, H3c8, H3f3a, Hcfc1r1, Hcn4, Hcrt, Hdac1, Heatr9, Hectd1, Hes1,
Hic1, Hif1a, Hipk1, Hipk2, Hipk3, Hnrnpab, Hnrnph1, Hoxa11os, Hoxa13, Hoxa7, Hoxb1, Hoxb3, Hoxc10, Hoxd11, Hoxd12, Hoxd13, Hoxd4, Hras, Hs6st2, Hsf4, Hsp90ab1, Hspa1b, Hspa9, Htatip2, Huwe1,
Icam1, Id2, Id4, Igf2, Igfbp3, Ikbip, Ikbkb, Ing1, Inha, Insyn2a, Irf6, Irs3, Irx1, Izumo2, Jak2, Josd2, Kansl1, Kat2b, Kcnb1, Kcnb2, Kcnc3, Kcnd1, Kcnh4, Kcnj12, Kcnj14,
Kcnj3, Kcnn3, Kdm2a, Kdm4a, Kdm6b, Khk, Kif1c, Kif6, Kit, Klc3, Klf5, Klhdc7b, Klhl21, Kmt2e, Kmt5a, Kplce, Krt14, Krt19, Krt35, Krt9, L1cam, L3hypdh, Lacc1, Lamc3, Lamtor2,
Lbx1, Lin54, LOC100861870, LOC434825, Lrp2, Lrrc59, Lrrc8c, Lrrfip1, Lrsam1, Ly6g6c, Lypd3, Magi1, Mamstr, Man2a1, Map2k3os, Map3k14, Map4, Map9, Mapk10, Mapk11, Mapk12, Mapk13, Mapk14, Mapk3, Mapk8,
Mapk8ip1, Mapk9, Mapkapk5, Mapkbp1, Marchf5, Matcap1, Mbd6, Mcc, Mcm4, Mdm2, Mdm4, Med16, Mesd, Met, Mfap3, Mgmt, Micos13, Micu3, Mif, Mir107, Mir10b, Mir130a, Mir132, Mir141, Mir17,
Mir17hg, Mir18, Mir1895, Mir1928, Mir1930, Mir1931, Mir1942, Mir1953, Mir1971, Mir1983, Mir19a, Mir19b-1, Mir200a, Mir200b, Mir200c, Mir20a, Mir212, Mir2136, Mir29b-2, Mir301, Mir3082, Mir3473d, Mir381, Mir3961, Mir3966,
Mir453, Mir487b, Mir5114, Mir5127, Mir5135, Mir539, Mir6240, Mir6244, Mir6341, Mir6343, Mir6344, Mir6352, Mir6372, Mir6393, Mir6410, Mir6412, Mir6413, Mir669g, Mir669j, Mir669n, Mir671, Mir675, Mir700, Mir707, Mir7j,
Mir874, Mir92-1, Mki67, Mknk2, Mllt6, Mmp13, Mmp2, mmu-let-7b-3p, mmu-let-7b-5p, mmu-let-7c-2-3p, mmu-let-7c-5p, mmu-miR-100-3p, mmu-miR-100-5p, mmu-miR-101a-3p, mmu-miR-101a-5p, mmu-miR-107-3p, mmu-miR-107-5p, mmu-miR-10b-3p, mmu-miR-10b-5p, mmu-miR-1186b, mmu-miR-1249-3p, mmu-miR-1249-5p, mmu-miR-1251-3p, mmu-miR-1251-5p, mmu-miR-129-1-3p,
mmu-miR-129-5p, mmu-miR-130a-3p, mmu-miR-130a-5p, mmu-miR-132-3p, mmu-miR-132-5p, mmu-miR-141-3p, mmu-miR-141-5p, mmu-miR-142-3p, mmu-miR-142-5p, mmu-miR-150-3p, mmu-miR-150-5p, mmu-miR-154-3p, mmu-miR-154-5p, mmu-miR-17-3p, mmu-miR-17-5p, mmu-miR-183-3p, mmu-miR-183-5p, mmu-miR-1843a-3p, mmu-miR-1843a-5p, mmu-miR-187-3p, mmu-miR-187-5p, mmu-miR-18a-3p, mmu-miR-18a-5p, mmu-miR-191-3p, mmu-miR-191-5p,
mmu-miR-1930-3p, mmu-miR-1930-5p, mmu-miR-1941-3p, mmu-miR-1941-5p, mmu-miR-1965, mmu-miR-196a-2-3p, mmu-miR-196a-5p, mmu-miR-196b-3p, mmu-miR-196b-5p, mmu-miR-19a-3p, mmu-miR-19a-5p, mmu-miR-19b-1-5p, mmu-miR-19b-3p, mmu-miR-200a-3p, mmu-miR-200a-5p, mmu-miR-200b-3p, mmu-miR-200b-5p, mmu-miR-200c-3p, mmu-miR-200c-5p, mmu-miR-206-3p, mmu-miR-206-5p, mmu-miR-20a-3p, mmu-miR-20a-5p, mmu-miR-212-3p, mmu-miR-212-5p,
mmu-miR-216a-3p, mmu-miR-216a-5p, mmu-miR-217-3p, mmu-miR-217-5p, mmu-miR-22-3p, mmu-miR-22-5p, mmu-miR-290-3p, mmu-miR-290-5p, mmu-miR-291a-3p, mmu-miR-291a-5p, mmu-miR-291b-3p, mmu-miR-291b-5p, mmu-miR-292-3p, mmu-miR-292-5p, mmu-miR-293-3p, mmu-miR-293-5p, mmu-miR-29b-2-5p, mmu-miR-29b-3p, mmu-miR-301a-3p, mmu-miR-301a-5p, mmu-miR-302a-3p, mmu-miR-302a-5p, mmu-miR-302b-3p, mmu-miR-302b-5p, mmu-miR-302c-3p,
mmu-miR-302c-5p, mmu-miR-302d-3p, mmu-miR-302d-5p, mmu-miR-3074-1-3p, mmu-miR-3074-5p, mmu-miR-3077-3p, mmu-miR-3077-5p, mmu-miR-3082-3p, mmu-miR-3082-5p, mmu-miR-32-3p, mmu-miR-32-5p, mmu-miR-320-3p, mmu-miR-320-5p, mmu-miR-338-3p, mmu-miR-338-5p, mmu-miR-365-1-5p, mmu-miR-365-3p, mmu-miR-367-3p, mmu-miR-367-5p, mmu-miR-381-3p, mmu-miR-381-5p, mmu-miR-425-3p, mmu-miR-425-5p, mmu-miR-466c-3p, mmu-miR-466c-5p,
mmu-miR-466e-3p, mmu-miR-466e-5p, mmu-miR-467a-3p, mmu-miR-467a-5p, mmu-miR-467b-3p, mmu-miR-467b-5p, mmu-miR-485-3p, mmu-miR-485-5p, mmu-miR-487b-3p, mmu-miR-487b-5p, mmu-miR-490-3p, mmu-miR-490-5p, mmu-miR-496a-3p, mmu-miR-496a-5p, mmu-miR-539-3p, mmu-miR-539-5p, mmu-miR-544-3p, mmu-miR-544-5p, mmu-miR-5617-3p, mmu-miR-5617-5p, mmu-miR-5621-3p, mmu-miR-5621-5p, mmu-miR-5626-3p, mmu-miR-5626-5p, mmu-miR-6392-3p,
mmu-miR-6392-5p, mmu-miR-6537-3p, mmu-miR-6537-5p, mmu-miR-668-3p, mmu-miR-668-5p, mmu-miR-669a-3p, mmu-miR-669a-5p, mmu-miR-671-3p, mmu-miR-671-5p, mmu-miR-674-3p, mmu-miR-674-5p, mmu-miR-675-3p, mmu-miR-675-5p, mmu-miR-676-3p, mmu-miR-676-5p, mmu-miR-700-3p, mmu-miR-700-5p, mmu-miR-874-3p, mmu-miR-874-5p, mmu-miR-879-3p, mmu-miR-879-5p, mmu-miR-92a-1-5p, mmu-miR-92a-3p, mmu-miR-96-3p, mmu-miR-96-5p,
Mpp7, Mrps18b, Mrrf, Msh2, Msl3, Msrb3, Mst1, Msx1, Mtss1, Mybpc2, Myc, Mymk, Myo10, Nabp2, Nalf1, Ndst1, Ndufa13, Ndufs2, Ndufs3, Neat1, Necab2, Neurod2, Nfasc, Nfib, Nfkb1,
Nfkb2, Nfkbia, Ngb, Nhlh1, Nhs, Nkx3-1, Nlrx1, Nop16, Nos2, Notch1, Noxo1, Npm1, Nprl2, Nqo1, Nras, Nrcam, Nrg1, Ntn1, Nuak1, Nudt10, Nudt11, Nudt18, Nufip2, Nup188, Olfr43,
Or10v1, Or1r1, Or2a12, Or4d2b, Or4f15, Or52b1, Or5m11b, Or5m5, Or8u8, Ovca2, P2rx7, P3h1, Pabpn1, Pak3, Paqr4, Park7, Pax3, Pax6os1, Pbxip1, Pcbp1, Pccb, Pcdh12, Pcdha1, Pcdha11, Pcdha12,
Pcdha2, Pcdha4, Pcdha4b, Pcdha5, Pcdha6, Pcdha7, Pcdha8, Pcdha9, Pcna, Pdgfb, Pdk4, Pdzd4, Pdzrn3, Peak1, Per1, Perp, Pex14, Pfn1, Phlda3, Pias1, Pias2, Pias3, Pias4, Pidd1, Pik3ca,
Pimreg, Pin1, Pinlyp, Pip4k2b, Pitpnc1, Pitx1, Pkd1, Pkn1, Pla2g2a, Plau, Plb1, Plcd4, Plcl2, Plec, Plekha7, Plekhg1, Plekhg5, Plk3, Plpp6, Plxnb2, Plxnd1, Pmaip1, Pml, Pnkd, Pnma2,
Pnma3, Podxl, Pola1, Polk, Polr3gl, Pou3f3, Pou4f1, Pou4f3, Ppargc1a, Ppfibp2, Ppia, Ppif, Ppm1d, Ppp1ca, Ppp1cc, Ppp1r14b, Ppp1r37, Ppp1r3f, Ppp4c, Ppp4r3a, Prdm16, Prdx5, Preb, Prg3, Prkdc,
Prmt5, Prodh, Prpf40b, Prpf6, Prpf8, Prrt3, Prss8, Psen1, Pskh1, Psrc1, Ptbp1, Pten, Ptgs2, Pthlh, Ptk2b, Ptpn22, Ptprg, Pxdc1, Pygm, Pyy, Rab11fip3, Rab24, Rab3il1, Ramp2, Rassf3,
Rb1, Rbbp4, Rc3h1, Rchy1, Recql5, Rela, Ret, Rev1, Rgs16, Rgs7bp, Rhoa, Rhob, Ric1, Rnf128, Rnf167, Rnf208, Rnf31, Rpa1, Rpa2, Rplp2, Rprm, Rps15, Rps19, Rrm2, Rrm2b,
Rsbn1, S100a4, S100a6, S100b, Sack1h, Sall3, Samd10, Sap130, Sart1, Sbf2, Sbno1, Scaf8, Schip1, Scimp, Scn2b, Scn3b, Scrib, Scrn2, Sec24c, Sema3f, Senp8, Serpinb5, Serpine1, Serpinf2, Sesn1,
Sesn2, Sesn3, Sfn, Sfrp4, Sgms1os1, Sgpp1, Sgsm2, Sh3kbp1, Shank2, Shc1, Shisa5, Siah1a, Siah1b, Siah2, Sin3a, Sir2l1, Sirt1, Six6, Ska2, Ski, Skil, Slc19a2, Slc22a14, Slc25a33, Slc25a39,
Slc27a1, Slc2a9, Slc39a14, Slc43a1, Slc4a2, Slc6a6, Slmap, Smarca4, Smarcd1, Smo, Smurf1, Smyd1, Smyd2, Snap91, Snora20, Socs2, Sod2, Sox14, Sp1, Sp3, Spag7, Spi1, Spp1, Spryd4, Ssna1,
Sspo, Ssrp1, Stat1, Steap3, Stim1, Stk11, Stk40, Stmn1, Stoml1, Stoml2, Strm, Stub1, Sulf2, Sumo1, Sytl1, Taf1, Taf3, Taf5, Tbp, Tbpl1, Tbpl2, Tceal3, Tceal6, Tcf7l1, Tef,
Tekt2, Tep1, Terc, Tert, Tex22, Tfap4, Tgfbr2, Tgif1, Tgm7, Thbs1, Thra, Thrsp, Tigar, Timp3, Tk2, Tle4, Tln1, Tmem238, Tmem88, Tmem95, Tnfrsf10b, Tnnt3, Tnrc6a, Tom1, Topaz1,
Topors, Tpsab1, Traf4, Trafd1, Trerf1, Trim24, Trim33, Trp53, Trp53bp1, Trp53cor1, Trp53inp1, Trp53rkb, Trp63, Trp73, Trpc2, Trpm3, Tsc2, Tshz3, Tsr3, Ttc7b, Tubb5, Tug1, Tunar, Twist1, Tyr,
Tyro3, Tyrp1, Ubc, Ube2n, Ube2o, Ubr4, Ubtf, Uchl4, Unc5a, Upp1, Uqcc5, Usf1, Usp19, Usp27x, Usp7, Utp15, Vegfa, Vipr1, Vps28, Wfdc18, Whr1, Whrn, Wincr1, Wnk2, Wnt3,
Wnt7b, Wrn, Wwc2, Wwox, Yif1a, Yipf2, Ypel2, Ythdf2, Zbtb11os1, Zbtb21, Zbtb3, Zbtb7c, Zbtb9, Zc3hav1l, Zcchc14, Zcchc2, Zfp277, Zfp292, Zfp580, Zfp654, Zfpm1, Zic4, Zmat3, Zscan2
